Gene list: PMC6855629-pone.0225186.s003.xlsx-Sheet1-DEGs Activated By MEIS1 In Human Cell Lines MEIS1
Species: Homo sapiens
Database: Enrichr library Rummagene transcription factors
Study: PMC6855629
Set type: gene sets mined from supplementary tables of open-access papers
Resource: https://rummagene.com/

Genes (128):
ACAT2, AIFM2, ALS2, ANKRD52, ANXA2, ANXA2P2, ATP1A1, BAG2, BAG3, BAK1, BAMBI, BCL2L12, BMAL2, CASP8, CD59, CDC20, CDCA2, CDCP1, CEACAM1, CEACAM5, CEACAM6, CEACAM7, CENPE, CEP170B, CMPK1,
CPA4, CUL1, DBI, DHCR24, DNAJC2, E2F7, EFHD2, EFNB2, ELF4, ENC1, EPHX4, F2RL1, FERMT1, FGFRL1, FRMD6, FZD8, GALNT10, GBE1, GCLM, GJA1, GLRX3, HEXIM1, HMGB1, HMOX1, IER5,
IL6R, IRF9, KCTD12, KCTD9, KIF1C, KIF20B, KLF5, KTN1, LAMB3, LDHA, LDLRAP1, LGALS1, LRRC8E, LUZP1, LYPD1, MAP3K14, MB21D2, MBOAT7, MICAL3, MICALL2, MT1X, MT2A, NACC2, NSDHL, ODC1,
PCYT2, PEA15, PIEZO1, PKM, PLK1, PLK2, PON2, PRR13, PSG1, PSG3, PSG4, PSG6, PSG7, PSG8, PSG9, PTGER2, PTGFRN, RAB31, RAI14, RAP2B, RBM47, RDH10, RND3, RRAD, RRBP1,
RUNX1, S100A2, SGO2, SIX1, SIX4, SLC30A1, SLC9A1, SNX5, SOX2, SP110, SPATS2L, SPDL1, SPOPL, SPRY2, SQSTM1, STK17B, SYTL5, TIGAR, TJP1, TJP2, TRIM21, TTC27, TUBB6, TWF1, VDAC1,
VDR, YWHAZ, ZNF267
